Set: cygb
Organism: Homo sapiens
Source: Harmonizome dataset GeneRIF Biological Term Annotations
Set type: biological term
Association: gene-biological term associations from literature-supported statements describing functions of genes
Measurement: association by literature curation
cytoglobin. This gene encodes a globin protein found in vertebrate cells. The encoded protein is described as a hexacoordinate hemoglobin which binds ligand differently from the pentacoordinate hemoglobins involved in oxygen transport, and may be involved in protection during oxidative stress. This gene is located on chromosome 17 in the same region as a retinal gene which is mutated in progressive rod-cone degeneration, but in the opposite orientation. [provided by RefSeq, Jan 2012] (NCBI Entrez Gene Database, 114757)

Genes (4):
- RHBDF2 (rhomboid 5 homolog 2)
- CYGB (cytoglobin)
- NGB (neuroglobin)
- CYB5A (cytochrome b5 type A)
